HPS1
Homo sapiens, Harmonizome dataset Pathway Commons Protein-Protein Interactions

Hermansky-Pudlak syndrome 1. This gene encodes a protein that may play a role in organelle biogenesis associated with melanosomes, platelet dense granules, and lysosomes. The encoded protein is a component of three different protein complexes termed biogenesis of lysosome-related organelles complex (BLOC)-3, BLOC4, and BLOC5. Mutations in this gene are associated with Hermansky-Pudlak syndrome type 1. Multiple transcript variants encoding distinct isoforms have been identified for this gene; the full-length sequences of some of these have not been determined yet. [provided by RefSeq, Jul 2008] (NCBI Entrez Gene Database, 3257)

Link: http://www.ncbi.nlm.nih.gov/gene/3257
Set type: interacting protein
Association: protein-protein associations from low-throughput or high-throughput protein-protein interaction data
Measurement: association by data aggregation

Genes (3):
HPS4, UBC, PSEN2
